protein complex involved in cell-matrix adhesion (GO:0098637)
Homo sapiens, miEAA, GO Annotations indirect mature

microRNAs (111):
hsa-miR-892c-3p hsa-miR-1296-3p hsa-miR-92a-3p hsa-miR-15b-5p hsa-miR-6884-3p hsa-miR-520d-5p hsa-miR-16-5p hsa-miR-4472 hsa-miR-4766-5p hsa-miR-29a-3p hsa-miR-19b-3p hsa-miR-125a-5p hsa-miR-5089-3p hsa-miR-6847-5p hsa-miR-204-5p hsa-miR-6758-5p hsa-miR-155-5p hsa-miR-20a-5p hsa-miR-4433a-3p hsa-miR-6835-5p hsa-miR-6768-3p hsa-miR-20b-5p hsa-miR-216a-5p hsa-miR-548av-5p hsa-miR-372-5p
hsa-miR-5011-5p hsa-miR-4745-5p hsa-miR-17-5p hsa-miR-4511 hsa-miR-371a-5p hsa-miR-6760-5p hsa-miR-622 hsa-miR-186-5p hsa-miR-3133 hsa-miR-495-5p hsa-miR-616-5p hsa-miR-423-5p hsa-miR-4484 hsa-miR-205-5p hsa-miR-4434 hsa-miR-892b hsa-miR-153-3p hsa-miR-371b-5p hsa-miR-4447 hsa-miR-500a-3p hsa-miR-29b-3p hsa-miR-4255 hsa-miR-6752-5p hsa-miR-452-5p hsa-miR-6803-5p
hsa-miR-4433b-3p hsa-miR-3151-5p hsa-miR-124-3p hsa-miR-142-3p hsa-miR-10a-5p hsa-miR-539-5p hsa-miR-6770-5p hsa-miR-2467-3p hsa-miR-193b-3p hsa-miR-106b-5p hsa-miR-29c-3p hsa-miR-3190-5p hsa-miR-4520-3p hsa-miR-215-5p hsa-miR-183-3p hsa-miR-10b-5p hsa-miR-3201 hsa-miR-4452 hsa-miR-6838-5p hsa-miR-4676-3p hsa-miR-335-5p hsa-miR-760 hsa-miR-6842-5p hsa-miR-6751-5p hsa-miR-15a-5p
hsa-miR-524-5p hsa-miR-3973 hsa-miR-519d-3p hsa-miR-548k hsa-miR-19a-3p hsa-miR-548an hsa-miR-4791 hsa-miR-4481 hsa-miR-6856-5p hsa-miR-23b-3p hsa-miR-5703 hsa-miR-195-5p hsa-miR-3187-3p hsa-miR-484 hsa-miR-146a-5p hsa-miR-92a-2-5p hsa-miR-7110-5p hsa-miR-193a-3p hsa-miR-98-5p hsa-miR-140-5p hsa-miR-196b-5p hsa-miR-486-3p hsa-miR-497-5p hsa-miR-373-5p hsa-miR-922
hsa-miR-93-5p hsa-miR-192-5p hsa-miR-4516 hsa-miR-8054 hsa-miR-190a-3p hsa-miR-26b-5p hsa-miR-4768-3p hsa-miR-448 hsa-miR-424-5p hsa-miR-4529-5p hsa-miR-580-3p
